regulation of neurotransmitter secretion (GO:0046928)
Drosophila melanogaster, FlyEnrichr library GO Biological Process 2018

Set type: genes annotated to a Gene Ontology biological process

Genes (18):
- twit (target of wit)
- SH3PX1 (SH3 and PX domain containing 1)
- Exn (Ephexin)
- cac (cacophony)
- CASK (CASK)
- Rim (Rab3 interacting molecule)
- Frq2 (Frequenin 2)
- Ih (I[[h]] channel)
- Syt4 (Synaptotagmin 4)
- Fife (fife)
- Dys (Dystrophin)
- GluRIIA (Glutamate receptor IIA)
- nemy (no extended memory)
- Synj (Synaptojanin)
- Mctp (Multiple C2 domain and transmembrane region protein)
- cpx (complexin)
- Frq1 (Frequenin 1)
- gbb (glass bottom boat)
